Organism: Drosophila melanogaster
Source: Alliance of Genome Resources curated wild-type expression

Genes expressed here (1):
- ChAT (Choline acetyltransferase): (adult stage, in situ reporter) PMID:21120933

Structure: translobula plate neuron Tlp2
Translobula plate neuron that terminates in lobula layer 4 with bleb-type terminals. It displays both fine and bleb-type arborizations in lobula plate layer 1, but only fine, bushy arborizations in lobula plate layer 2. It is a cholinergic neuron (Varija Raghu et al., 2011).
Identifier: FBbt:00003892
Synonyms: Tlp2; translobula-plate neuron Tlp2; translobula-plate neuron Tpl2; translobullar plate neuron Tlp2; translobullar plate neuron Tpl2
Parent terms: is a translobula plate neuron; is a adult cholinergic neuron
